Organism: Homo sapiens
Source: Harmonizome dataset DISEASES Text-mining Gene-Disease Association Evidence Scores
Set type: disease
Association: gene-disease associations from automated text-mining of biomedical literature
Measurement: association by text-mining

Genes (67):
PTCH1, SHH, SMO, PTCH2, GLI1, LINC03124, SUFU, GAS1, OR10X1, GLI2, SAP18, AMTN, ODAM, NT5M, HOGA1, ZMYND10, NPLOC4, KIF27, GLI3, KIF7, ROR2, SULT2B1, RAB23, XPA, TP53,
CDON, AMBN, KRT14, MMP20, RBP2, MMP26, RUNX2, NOTCH2, NOTCH2NLA, FOXF1, DLG5, HIP1, ALDOB, SEL1L, LRP2, HHIP, DHH, BLM, TAF8, FAXDC2, FOXE1, ARPP21, PPP1R12A, NF1, CRABP2,
PTGER4, KLK4, ENAM, KRT17, TRPC1, LMX1B, JAG2, HPGD, PCNA, CCNB1, HPD, CA8, CYLD, AMELX, TOP3A, TP63, GSTM1

Set: nevoid basal cell carcinoma syndrome
OMIM mapping confirmed by DO. [SN]. (Human Disease Ontology, DOID_2512)
